Organism: Rattus norvegicus
Source: Gene Ontology annotations
Aspect: biological process
Evidence codes: IBA biological aspect of ancestor; IEA electronic annotation; ISO sequence orthology; ISS sequence or structural similarity

Genes annotated directly (8):
- Knl1 (kinetochore scaffold 1): involved in, IEA; IBA; ISO
- Cep57 (centrosomal protein 57): involved in, IBA
- Wapl (WAPL cohesin release factor): acts upstream of or within, ISO
- Abraxas2 (abraxas 2, BRISC complex subunit): involved in, IBA; IEA; ISO
- Cep57l1 (centrosomal protein 57-like 1): involved in, IBA
- Abraxas1 (abraxas 1, BRCA1 A complex subunit): involved in, IBA
- Tex14 (testis expressed 14, intercellular bridge forming factor): involved in, IEA; ISS; IBA; ISO
- Asb7 (ankyrin repeat and SOCS box-containing 7): acts upstream of or within, ISO

Genes annotated directly: involved in, IEA; ISO (6):
Cenpe, Eml4, Ndc80, Nuf2, Spc24, Spc25

Genes annotated directly: involved in, ISO (5):
- Bub3 (BUB3 mitotic checkpoint protein)
- Mxd3 (Max dimerization protein 3)
- Rab24 (RAB24, member RAS oncogene family)
- Sgo1 (shugoshin 1)
- Zfp207 (zinc finger protein 207)

Further genes annotated to more specific terms (13):
- Aurkb (aurora kinase B)
- Bod1 (biorientation of chromosomes in cell division 1)
- Cdt1 (chromatin licensing and DNA replication factor 1)
- Cenpc (centromere protein C)
- Champ1 (chromosome alignment maintaining phosphoprotein 1)
- Kif2c (kinesin family member 2C)
- Mapre1 (microtubule-associated protein, RP/EB family, member 1)
- Mis12 (MIS12 kinetochore complex component)
- Rb1 (RB transcriptional corepressor 1)
- Seh1l (SEH1-like nucleoporin)
- Ska1
- Ska2
- Ska3

GO term: attachment of spindle microtubules to kinetochore
The process in which spindle microtubules become physically associated with the proteins making up the kinetochore complex.
Identifier: GO:0008608
Synonyms: attachment of spindle microtubules to chromosome; kinetochore-microtubule attachment; microtubule anchoring at kinetochore; spindle chromosome attachment; spindle kinetochore attachment
Parent terms: is a cell cycle process; part of metaphase chromosome alignment
Child terms with annotated genes: sister chromatid biorientation (4); attachment of mitotic spindle microtubules to kinetochore (15); attachment of meiotic spindle microtubules to kinetochore (1)
